Set: G18878GO
Species: Homo sapiens
Database: Harmonizome dataset GlyGen Glycosylated Proteins
Link: https://glygen.org/glycan/G18878GO
Set type: glycan
Association: protein-ligand (chemical) associations curated from protein association studies
Measurement: association by literature curation

Genes (8):
- IGHM (immunoglobulin heavy constant mu)
- IGHG2 (immunoglobulin heavy constant gamma 2 (G2m marker))
- YIPF3 (Yip1 domain family member 3)
- ANPEP (alanyl aminopeptidase, membrane)
- IGHA2 (immunoglobulin heavy constant alpha 2 (A2m marker))
- LAMP1 (lysosome associated membrane protein 1)
- IGHG1 (immunoglobulin heavy constant gamma 1 (G1m marker))
- MET (MET proto-oncogene, receptor tyrosine kinase)
